autosomal recessive intellectual developmental disorder 71
Homo sapiens, Rat Genome Database disease ontology annotations

An autosomal recessive intellectual developmental disorder that has material basis in homozygous mutation in the ALKBH8 gene on chromosome 11q22.

Identifier: DOID:0081232
Synonyms: ALKBH8-RELATED CONDITION; autosomal recessive mental retardation 71; MRT71
Parent terms: is a autosomal recessive intellectual developmental disorder
Evidence codes: IAGP association of genotype and phenotype

Genes annotated directly (1):
- ALKBH8 (alkB homolog 8, tRNA methyltransferase): IAGP from ClinVar; IAGP from OMIM; IAGP from ClinVar PMID:25741868; 1 more
